Relations of Homo sapiens ATP6V0A2 in MSigDB transcription factor motif sets, through Pathway Commons

ATP6V0A2 has its expression controlled by MEIS1.